# GOBP_MAINTENANCE_OF_SISTER_CHROMATID_COHESION

Organism: Homo sapiens
Source: MSigDB 2026.2.Hs, GO biological process

maintenance of sister chromatid cohesion

Members (16):
- NSMCE2 (NSE2 SUMO ligase component of SMC5/6 complex)
- MACROH2A1 (macroH2A.1 histone)
- RB1 (RB transcriptional corepressor 1)
- DSCC1 (DNA replication and sister chromatid cohesion 1)
- NAA10 (N-alpha-acetyltransferase 10, NatA catalytic subunit)
- SLF1 (SMC5/6 complex localization factor 1)
- TRIR (telomerase RNA component interacting RNase)
- BUB1 (BUB1 mitotic checkpoint serine/threonine kinase)
- ESPL1 (extra spindle pole bodies like 1, separase)
- MAU2 (MAU2 sister chromatid cohesion factor)
- TNKS (tankyrase)
- SMC5 (structural maintenance of chromosomes 5)
- NIPBL (NIPBL cohesin loading factor)
- SLF2 (SMC5/6 complex localization factor 2)
- ATRX (ATRX chromatin remodeler)
- PTTG1 (PTTG1 regulator of sister chromatid separation, securin)

Exact source: GO:0034086
